Transcription factor: FOXF2 (forkhead box F2)
Species: Homo sapiens
Database: ChEA3 tissue library, pancreas
Content: genes co-expressed with the factor in samples of this tissue

Co-expressed genes (300):
RP11-501C14.7, HHIPL2, ZNF804A, PSMC4, FBL, PAF1, CARD18, GNA12, HOXC13, FBXO27, UBE2S, EIF3K, HOXC10, HMX3, RP11-125H8.1, CYB5R2, ZNHIT6, EIF4G2, C10orf90, RP11-126O22.1, BARX1, OR51I2, RPS16, TP53TG3B, MED29,
CTB-14A14.2, SMC1A, CCT6A, SEPTIN10, OR52D1, HOXC12, CLTA, LRRC8C, HMX2, FOXO1B, CEP20, IRS4, HOXC11, NUCLEOLIN, PAGE1, OSTM1, NRIP3, TIMM50, RP11-561N12.6, ACOT12, FAM43A, CTPS1, CEP55, RP11-566K19.5, PIR,
SSX1, DRAP1, SPANXA1, SPANXA2, RP6-24A23.6, MED15P5, CTC-295J13.3, MT1L, RP11-561N12.5, GU182351.6, OR51A10P, EID2, DHX32, SPINK13, DEPDC7, G6PD, CBX3, TSR1, ELOVL2, MT1DP, CEND1, TMEM278, EIF3B, DUX4L20, DUX4L22,
DUX4L23, DUX4L24, XAGE2, POLR1E, NAA50, ANKRD30BL, SPDL1, SIAE, NFKBIB, OOEP, TBX1, ME1, AKT2, OTUB2, RP11-146E13.5, PRC1, ITPRIP, EIF3EP1, FZD9, RRM2, EIF3J, ZNF146, RP11-38J22.2, ATF5, NUP98,
SAMD4B, SUPT5H, BLID, CIMAP1D, YKT6, MYBL1, PTCHD3, H3P4, CIP2A, PTGES3, SIRT1, DDIAS, NPTX1, EPDR1, CT45A3, DDX21, NBPF6, ACP7, RFLNB, TPX2, RP3-406C18.1, RP13-766D20.1, KRT32, B4GALNT1, LYARP1,
BTG4, SSH1, VAX1, DDX43, BAG2, KRR1, DDX39BP2, FHL2, STUM, ARHGAP11A, EFHD1, CT45A10, SATB2, MTHFD1L, AC002127.2, ALPI, FOLR1, RP1-107N3.1, GAGE12H, TSLIG3B, RTN4, RP11-110I1.5, PASD1, FBXO17, RP11-430C1.2,
RP3-525L6.2, AC104389.31, SMIM13, PRR35, RP11-248E9.4, ITPRIPL2, WDR76, SLC26A2, CHSY1, IPO7, TXNRD1, ZNF780B, RPL29P23, CGAS, DLL3, ESX1, IFIT1P1, MCMBP, RGS20, EIF5A2, EXO1, WNT9A, EBLN1, RP11-108A14.2, HNRNPA2B1,
IGLJCOR18, FIGNL1, NIPA1, INPP5A, CYP1B1, HTATSF1, BNIP3P17, ADO, CH507-42P11.2, VN1R96P, RP11-494O16.3, AC013461.1, ZNF878, PRAME, SWAP70, FBXO45, RP1-302G2.5, GSPT1, KCNQ5, HNRNPU, RP11-536C10.19, BASP1, NOLC1, HELLS, OR11M1P,
DNAJC9, PABIR2, RRS1, CEP85, CCP110, CALR3, GLIS1, HOXD13, STEAP1B, RRN3, RP11-71B7.1, RP11-213G2.1, SPDYE17, RPL39P36, TOPBP1, CTDNEP1, NTSR2, BCCIP, TCP1, AC073415.2, HMGB3P24, TRIM6, HNRNPA3, PDCD2, PAX2,
AC008427.2, SMNDC1, UBE2M, MRPS12, MTFR1, PCYT1A, CLSPN, SLC10A4, H2BC16P, NUS1, RP11-495P10.9, URI1, LAMC3, AKAP12, ST13P11, AC069282.6, NAP1L4, UBA2, FAM81A, AC083875.2, KIF4A, INHBB, CENPF, KCTD4, AVPR2,
PRIM2, EML1, NOP58, ALAS1, SPDYE20P, PRR23A, METAP2, TRBV20OR9-2, WSB2, OR2AG2, KIF25, ERLIN1, LRP8, PPP1R14A, PITX3, SH2B3, CDK2AP1, UBE2Z, ANLN, EIF4A2P2, ANKRD40, MSANTD3, NCEH1, DPY19L1, PPP2R2C,
CTR9, KIF23, UTP18, CCDC34, RBM24, AC090505.5, RACGAP1, GAR1, LXN, WBP1L, INTS7, KHSRPP1, ECHDC1, SAR1AP1, MTMR2, CUL1, ASB1, BUB3, CCNP, ALYREF, BEND6, RASL11A, CDCA5, ALKBH8, CA8
